# RELA

Organism: Homo sapiens
Source: Harmonizome dataset Pathway Commons Protein-Protein Interactions
Set type: interacting protein
Association: protein-protein associations from low-throughput or high-throughput protein-protein interaction data
Measurement: association by data aggregation

v-rel avian reticuloendotheliosis viral oncogene homolog A. NF-kappa-B is a ubiquitous transcription factor involved in several biological processes. It is held in the cytoplasm in an inactive state by specific inhibitors. Upon degradation of the inhibitor, NF-kappa-B moves to the nucleus and activates transcription of specific genes. NF-kappa-B is composed of NFKB1 or NFKB2 bound to either REL, RELA, or RELB. The most abundant form of NF-kappa-B is NFKB1 complexed with the product of this gene, RELA. Four transcript variants encoding different isoforms have been found for this gene. [provided by RefSeq, Sep 2011] (NCBI Entrez Gene Database, 5970)

Genes (476):
AATF, ACTA1, ACTG1, ACTL6A, AFF1, AGER, AGO1, AHR, AIFM1, AKAP8, AKAP8L, AKIP1, ALPL, ANGPT1, ANGPT4, ANKHD1, ANKRD28, ANXA1, APBA2, APP, AR, ASCC1, ASCC2, ASCC3, ATF3,
ATF4, ATM, ATP5F1A, BAG2, BANP, BARD1, BATF2, BCL2A1, BCL3, BRAP, BRCA1, BRMS1, BTK, BTRC, C1QB, C4BPA, CAD, CALM1, CAMK4, CARM1, CASP8, CCL2, CCL5, CCT4, CCT8,
CD40, CD40LG, CDC34, CDC37, CDK5RAP3, CDK9, CEBPB, CEBPD, CEBPZ, CHEK1, CHFR, CHUK, CLTC, CNNM3, COL2A1, COMMD1, COMMD10, COMMD2, COMMD4, COMMD5, COMMD6, COMMD7, COMMD8, COPB2, CREBBP,
CRIP2, CSNK1G1, CSNK2A1, CSNK2A2, CTNNA1, CTNNB1, CUL1, CUL2, CXCL10, DDC, DDX1, DDX21, DDX3X, DHX9, DNAJA1, DNAJA3, DPF1, DPF2, DPF3, EEF1A2, EEF1D, EFTUD2, EGR1, EHMT1, ELOB,
ELOC, EP300, EPRS1, ERC1, ESR1, ETHE1, EZH2, FAF1, FBL, FBXW11, FBXW7, FKBP11, FOS, FOXP3, FUS, GCN1, GFI1, GLG1, GOPC, GSK3B, GTF2B, GTF2I, H1-2, HAX1, HDAC1,
HDAC2, HDAC3, HES6, HEXIM1, HIF1A, HMGA1, HMGA2, HMGB1, HNRNPM, HNRNPU, HSP90AA1, HSP90AB1, HSPA1B, HSPA1L, HSPA4, HSPA5, HSPA8, HSPA9, HSPH1, IKBKB, IKBKE, IKBKG, IL12B, IL12RB1, IL18,
IL18R1, IL18RAP, IL1A, IL1B, IL1R1, IL1RAP, IL23A, IL23R, ILF2, ING4, IQGAP2, IRAK1, IRAK1BP1, IRF1, IRF2, IRF3, IRF8, IRF9, IRS4, ISL1, ITGB3BP, JAK2, JUN, KAT2A, KAT2B,
KAT5, KCTD12, KDM2A, KEAP1, KLF4, KMT5A, KPNA2, KPNA3, LARS1, LCK, LGALS3BP, LMO2, LPAR1, LPAR2, LPAR3, LRPPRC, MAFK, MAP2K6, MAP3K14, MAP3K7, MAP3K8, MAPK1, MAPK10, MAPK11, MAPK14,
MAPK3, MARS1, MATR3, MCC, MDM2, MED15, MED23, MED7, MEN1, MEOX2, MRPL12, MST1R, MTDH, MTIF2, MTOR, MTPN, MYBBP1A, MYC, MYD88, MYH10, NCF1, NCOA3, NCOA6, NCOR2, NFATC1,
NFKB1, NFKB2, NFKBIA, NFKBIB, NFKBIE, NGF, NGFR, NKRF, NKX2-1, NME5, NOTCH1, NPM1, NR1H4, NR3C1, NRF1, NSD1, NUCLEOLIN, OGT, PAPOLA, PARP1, PAWR, PCNA, PDCD11, PDCD2, PDLIM2,
PGR, PHB1, PHB2, PHF10, PIAS1, PIAS3, PIAS4, PIK3CA, PIK3R1, PIM1, PIN1, PKM, PLA2G4A, PLK1, PML, POLR1A, POLR1B, POLR1D, POLR1E, POLR1G, POLR2A, POLR2H, POLR2L, POU2F1, POU2F2,
PPARA, PPARD, PPARG, PPARGC1A, PPP1R13L, PPP2CA, PPP2CB, PPP2R1A, PPP2R1B, PPP4C, PPP6C, PPP6R1, PPP6R2, PRKACA, PRKCA, PRKCB, PRKCD, PRKCE, PRKCG, PRKCH, PRKCI, PRKCQ, PRKCZ, PRKDC, PRMT1,
PRMT5, PRTN3, PSMA1, PSMA2, PSMA3, PSMA4, PSMA5, PSMA6, PSMA7, PSMA8, PSMB1, PSMB10, PSMB2, PSMB3, PSMB4, PSMB5, PSMB6, PSMB7, PSMB8, PSMB9, PSMC1, PSMC2, PSMC3, PSMC4, PSMC5,
PSMC6, PSMD1, PSMD10, PSMD11, PSMD12, PSMD13, PSMD14, PSMD2, PSMD3, PSMD4, PSMD5, PSMD6, PSMD7, PSMD8, PSMD9, PSME1, PSME2, PSME3, PSME4, PSMF1, PYCR2, RAC3, RAN, RASAL2, RBX1,
REL, RELB, REPS2, RFC1, RIOK2, RIPK1, RNASE1, RNF2, RNF25, RPL13, RPL18, RPL23, RPL27, RPL30, RPL6, RPL7, RPLP0P6, RPS13, RPS14, RPS16, RPS3, RPS6KA4, RPS6KA5, RUVBL1, RUVBL2,
RXRA, S100A12, S100B, SAA1, SAT1, SEC16A, SETD6, SETD7, SFPQ, SIN3A, SIRT1, SIRT5, SIRT6, SKP1, SLC1A2, SLC25A5, SLC25A6, SMAD3, SMAD4, SMARCA2, SNAI1, SNIP1, SNRNP70, SNRPD3, SOCS1,
SOCS3, SOCS6, SORD, SP1, SP3, SPAG9, SQSTM1, SRC, SRF, STAT1, STAT3, STAT4, STAT6, STUB1, SUMO3, SUZ12, SYK, TAF1, TAF11, TAF4B, TAF6, TAF9, TBK1, TBL1X, TBP,
TCAP, TCP1, TDP2, TEK, TERT, TGM2, TIMM50, TLE1, TLE5, TNF, TNFRSF1A, TNIP1, TNIP2, TP53BP1, TP53BP2, TP63, TRADD, TRAF1, TRAF2, TRAF6, TRIB3, TRIP4, TSC22D3, TUBA1A, TUBA3C,
TUBB, TUBB2B, TUBB4A, TWIST1, TYK2, UBA52, UBB, UBC, UBE2C, UBE2D1, UBE2D2, UBE2D3, UBE2E1, UBE2H, UBE2L3, UBR5, UNC5CL, USF2, USP31, USP7, USP9X, UXT, VIM, XPO1, ZBTB7A,
ZBTB7B

Link: http://www.ncbi.nlm.nih.gov/gene/5970
